mitochondrial transport
Aspergillus nidulans FGSC A4, Gene Ontology annotations

Transport of substances into, out of or within a mitochondrion.

Identifier: GO:0006839
Parent terms: is a intracellular transport
Child terms with annotated genes: mitochondrial transmembrane transport (27); mitochondrial protein import pathway (27)
Aspect: biological process
Evidence codes: IBA biological aspect of ancestor; ISA sequence alignment

Genes annotated directly (2):
- amcA (protein amc-1): acts upstream of or within, ISA PMID:9773270
- ANIA_05356 (carnitine:acyl carnitine antiporter): involved in, IBA

Further genes annotated to more specific terms (35):
- AN3663
- ANIA_00559 (TOM complex receptor protein TOM20)
- ANIA_01105 (mitochondrial import receptor subunit TOM22)
- ANIA_01892 (protein transporter TIM17)
- ANIA_04250 (putative mitochondrial carrier protein (Ymc1))
- ANIA_04402 (porin)
- ANIA_04633 (MGR2/ROMO1 family protein)
- ANIA_05588 (i-AAA protease YME1)
- ANIA_06087 (putative mitochondrial carrier protein)
- ANIA_06348 (protein transporter TIM23)
- ANIA_07360 (putative DnaJ domain protein (Mas5))
- ANIA_07671 (putative mitochondrial carrier protein)
- ANIA_08059 (translocation channel protein TIM22)
- ANIA_08762 (mitochondrial pyruvate carrier family protein)
- ANIA_08793 (protein carC)
- ANIA_09118 (putative TOM core complex subunit Tom6)
- ANIA_10445 (sideroflexin family transporter)
- ANIA_10453 (Tim22-complex subunit TIM54)
- ANIA_10568 (pyruvate transporter MPC1)
- ANIA_10828 (mitochondrial import receptor subunit TOM7)
- ANIA_11041 (CHY zinc finger protein)
- ANIA_11136 (Tim10/DDP family zinc finger protein)
- grpE (mitochondrial nucleotide exchange factor MGE1)
- hsp60 (chaperone ATPase hsp60)
- mia40
- pam16
- pam17
- pam18 (protein pam18)
- tim10
- tim13 (protein translocase subunit TIM13)
- tim21 (protein tim21)
- tim44 (protein translocase subunit TIM44)
- tim50
- tom40 (TOM complex pore protein TOM40)
- tom70 (putative mitochondrial outer membrane translocase receptor (TOM70))
